GO term: spatial regulation of meiotic DNA double-strand break formation involved in reciprocal meiotic recombination
Species: Candida albicans SC5314
Database: Gene Ontology annotations
Description: Any process that modulates the distribution of sites along the chromosome where meiotic DNA double-strand break formation takes place as part of reciprocal meiotic recombination.
Identifier: GO:0062209
Synonyms: regulation of spatial distribution of meiotic DNA double-strand break formation involved in reciprocal meiotic recombination; regulation of spatial distribution of meiotic DSB formation involved in reciprocal meiotic recombination
Parent terms: is a regulation of meiotic DNA double-strand break formation involved in reciprocal meiotic recombination
Aspect: biological process
Evidence codes: IEA electronic annotation

Genes annotated directly (1):
- TEL1 (DNA-binding protein kinase): acts upstream of or within, IEA
